microRNA set: cellular response to X-ray (GO:0071481)
Species: Homo sapiens
Database: miEAA, GO Annotations indirect mature

microRNAs (191):
hsa-let-7a-5p, hsa-let-7b-5p, hsa-let-7c-3p, hsa-miR-100-5p, hsa-miR-101-3p, hsa-miR-101-5p, hsa-miR-103a-3p, hsa-miR-106a-5p, hsa-miR-107, hsa-miR-1208, hsa-miR-1279, hsa-miR-1306-5p, hsa-miR-136-5p, hsa-miR-149-5p, hsa-miR-155-5p, hsa-miR-15a-5p, hsa-miR-15b-5p, hsa-miR-16-2-3p, hsa-miR-16-5p, hsa-miR-17-5p, hsa-miR-181a-5p, hsa-miR-181b-5p, hsa-miR-181c-5p, hsa-miR-181d-5p, hsa-miR-1827,
hsa-miR-183-5p, hsa-miR-186-3p, hsa-miR-18a-3p, hsa-miR-18a-5p, hsa-miR-18b-5p, hsa-miR-1910-3p, hsa-miR-192-5p, hsa-miR-193a-3p, hsa-miR-193b-3p, hsa-miR-195-5p, hsa-miR-19b-3p, hsa-miR-203a-3p, hsa-miR-21-5p, hsa-miR-210-3p, hsa-miR-215-5p, hsa-miR-218-5p, hsa-miR-219a-2-3p, hsa-miR-219b-3p, hsa-miR-219b-5p, hsa-miR-223-3p, hsa-miR-2276-5p, hsa-miR-23b-3p, hsa-miR-2467-3p, hsa-miR-25-3p, hsa-miR-26a-5p,
hsa-miR-26b-5p, hsa-miR-297, hsa-miR-301a-3p, hsa-miR-302c-5p, hsa-miR-302f, hsa-miR-3065-3p, hsa-miR-3074-5p, hsa-miR-30a-5p, hsa-miR-30b-5p, hsa-miR-30c-5p, hsa-miR-30d-5p, hsa-miR-30e-5p, hsa-miR-3133, hsa-miR-3136-3p, hsa-miR-3143, hsa-miR-3144-3p, hsa-miR-3146, hsa-miR-3149, hsa-miR-3151-3p, hsa-miR-3192-3p, hsa-miR-32-5p, hsa-miR-34a-5p, hsa-miR-3612, hsa-miR-363-3p, hsa-miR-365a-3p,
hsa-miR-365b-3p, hsa-miR-367-3p, hsa-miR-369-3p, hsa-miR-370-3p, hsa-miR-374a-5p, hsa-miR-376c-3p, hsa-miR-377-3p, hsa-miR-378a-5p, hsa-miR-383-3p, hsa-miR-3929, hsa-miR-3934-3p, hsa-miR-3936, hsa-miR-421, hsa-miR-424-5p, hsa-miR-4262, hsa-miR-4274, hsa-miR-4299, hsa-miR-4300, hsa-miR-4310, hsa-miR-432-5p, hsa-miR-4426, hsa-miR-4427, hsa-miR-4438, hsa-miR-4453, hsa-miR-4454,
hsa-miR-4456, hsa-miR-4477b, hsa-miR-4478, hsa-miR-4499, hsa-miR-4537, hsa-miR-4538, hsa-miR-4647, hsa-miR-4649-3p, hsa-miR-4662b, hsa-miR-4666b, hsa-miR-4668-3p, hsa-miR-4678, hsa-miR-4680-3p, hsa-miR-4695-5p, hsa-miR-4696, hsa-miR-4722-5p, hsa-miR-4735-3p, hsa-miR-4738-5p, hsa-miR-4747-3p, hsa-miR-4759, hsa-miR-4760-3p, hsa-miR-4768-3p, hsa-miR-4803, hsa-miR-484, hsa-miR-485-5p,
hsa-miR-497-5p, hsa-miR-5007-3p, hsa-miR-503-5p, hsa-miR-505-3p, hsa-miR-505-5p, hsa-miR-543, hsa-miR-548ag, hsa-miR-548ai, hsa-miR-548ba, hsa-miR-548c-3p, hsa-miR-548l, hsa-miR-548q, hsa-miR-548u, hsa-miR-5591-5p, hsa-miR-5681b, hsa-miR-570-5p, hsa-miR-572, hsa-miR-589-3p, hsa-miR-604, hsa-miR-6081, hsa-miR-6090, hsa-miR-647, hsa-miR-650, hsa-miR-6504-3p, hsa-miR-6511a-5p,
hsa-miR-6516-3p, hsa-miR-654-3p, hsa-miR-664a-3p, hsa-miR-665, hsa-miR-6726-5p, hsa-miR-6746-5p, hsa-miR-675-3p, hsa-miR-6759-3p, hsa-miR-6762-3p, hsa-miR-6764-3p, hsa-miR-6771-5p, hsa-miR-6808-5p, hsa-miR-6816-3p, hsa-miR-6824-3p, hsa-miR-6827-5p, hsa-miR-6834-3p, hsa-miR-6838-5p, hsa-miR-6840-3p, hsa-miR-6842-3p, hsa-miR-6871-5p, hsa-miR-6884-5p, hsa-miR-6893-3p, hsa-miR-6893-5p, hsa-miR-7151-3p, hsa-miR-7155-3p,
hsa-miR-7157-5p, hsa-miR-7160-5p, hsa-miR-7161-5p, hsa-miR-767-3p, hsa-miR-7978, hsa-miR-8070, hsa-miR-8078, hsa-miR-8080, hsa-miR-877-3p, hsa-miR-877-5p, hsa-miR-920, hsa-miR-92a-3p, hsa-miR-92b-3p, hsa-miR-93-3p, hsa-miR-940, hsa-miR-96-3p
